GO term: pseudopodium organization
Species: Rattus norvegicus
Database: Gene Ontology annotations
Description: A process that is carried out at the cellular level which results in the assembly, arrangement of constituent parts, or disassembly of a pseudopodium, a temporary protrusion or retractile process of a cell, associated with cellular movement.
Identifier: GO:0031268
Synonyms: pseudopodium organisation
Parent terms: is a plasma membrane bounded cell projection organization
Child terms with annotated genes: pseudopodium assembly (3); pseudopodium retraction (1)
Aspect: biological process
Evidence codes: ISO sequence orthology

Genes annotated directly (1):
- Rab25 (RAB25, member RAS oncogene family): involved in, ISO

Further genes annotated to more specific terms (4):
- Ccl5 (C-C motif chemokine ligand 5)
- Klhl41 (kelch-like family member 41)
- Septin7 (septin 7)
- Srgap2 (SLIT-ROBO Rho GTPase activating protein 2)
